# PCNA

Organism: Homo sapiens
Source: miEAA, NPInter mature

microRNAs (57):
- hsa-miR-183-3p
- hsa-miR-643
- hsa-miR-526a-5p
- hsa-miR-583
- hsa-miR-615-3p
- hsa-miR-520c-3p
- hsa-miR-378b
- hsa-miR-526b-3p
- hsa-miR-3149
- hsa-miR-422a
- hsa-miR-125b-2-3p
- hsa-miR-509-3p
- hsa-miR-34b-3p
- hsa-miR-4277
- hsa-miR-217-5p
- hsa-miR-4311
- hsa-miR-1290
- hsa-miR-548c-3p
- hsa-miR-4328
- hsa-miR-378a-3p
- hsa-miR-630
- hsa-miR-518d-3p
- hsa-miR-186-3p
- hsa-miR-371a-3p
- hsa-miR-1297
- hsa-miR-365a-3p
- hsa-miR-590-3p
- hsa-miR-4263
- hsa-miR-26b-3p
- hsa-miR-335-3p
- hsa-miR-373-3p
- hsa-miR-27b-3p
- hsa-miR-576-3p
- hsa-miR-586
- hsa-miR-513b-5p
- hsa-miR-1276
- hsa-miR-551b-3p
- hsa-miR-616-3p
- hsa-miR-223-3p
- hsa-miR-1269a
- hsa-miR-3140-3p
- hsa-miR-518f-3p
- hsa-miR-509-3-5p
- hsa-miR-378c
- hsa-miR-3163
- hsa-miR-21-3p
- hsa-miR-656-3p
- hsa-miR-369-3p
- hsa-miR-20a-3p
- hsa-miR-33b-3p
- hsa-miR-708-3p
- hsa-miR-340-3p
- hsa-miR-26a-2-3p
- hsa-miR-26a-1-3p
- hsa-miR-345-5p
- hsa-miR-578
- hsa-miR-33a-3p
